MONO-MAC-1
Homo sapiens, Enrichr library DepMap CRISPR GeneDependency CellLines 2023

Set type: genes whose CRISPR knockout reduces the fitness of a cancer cell line
Resource: https://depmap.org/

Genes (311):
BCL2A1 UQCRQ UBA6 USE1 IL18 MRPS27 SETDB1 SLC39A10 LIN9 PDS5A ATP23 LAMTOR4 USP32 CBFB TADA2A P2RY12 SPTSSA MARCHF5 KRTAP9-6 ZNF706 MRPS18B CSH2 SPAG4 BMPR1A CHIC2
STIP1 ERAL1 PIK3R1 TGFBRAP1 DRAP1 NPB MT1X CEP85 STK40 LSM14A WDR83OS MIX23 STUB1 SINHCAF TMEM167A COA5 SEPHS2 KLHL27 BTAF1 KRAS EFNA3 RFK LLPH IPPK SLC3A2
JMJD6 SDF2L1 BNIP3 FBXO41 TOX4 CLK2 NAA30 MED19 SH3BP5L YWHAG DNAJC10 MRPS7 EEFSEC ZFP69 EIF4E2 ZBED11 BCL9 LAIR1 MRPS30 TIMM17A GPX8 SDHAF1 ABHD2 ZNRD2 MTFP1
H3C10 UBE4B CASC3 H3C1 PRRC2A EXOC8 TRIM9 PPM1G PSPC1 RHOA ELOVL1 GOLGA8R NR0B2 OR52W1 AURKAIP1 ATP1B3 H3C6 SETD2 SSH1 COX10 IL31 BTRC PPCS EIF5B WASHC5
CACNB3 SHLD2 CTRB2 EML4 PRDX2 BIRC6 CNOT2 CMIP MEF2D MRPL54 ARHGAP27 XKR8 PRDM10 GALK2 SELENOW NIPBL UFM1 MBTD1 NDUFB8 SMARCA4 DENND2C HOXB8 RDM1 SEMA3F MICOS10
MYB GGNBP2 IDH3A CKAP2 ADGRL2 LST1 LACTB MYBL2 WASHC3 DEFB135 DPH6 AMY2A XRCC1 ZEB2 MLX ABHD13 KMT2A NIPAL2 H4C7 MRE11 LARP1 FAIM RUNX2 PABIR1 PTMS
CS MRPL16 RAB6A WDR76 OR10A4 SMURF1 SVBP TCERG1 DEFB129 ZFC3H1 TRIM43 DEFB115 TWF1 GNA13 MRPS15 CERS2 APH1A COASY ARHGEF33 DLX3 RAB11A TADA1 UBE2J2 H2AC25 FKBP1A
ZNF181 CKS2 TLCD1 MRPL9 AKIRIN1 DRG1 ABHD11 OLA1 H3-3B PIK3CA CDC20B OR4C46 OR4K1 ISYNA1 NDUFA13 SMIM7 FOXO3 BLTP3A MBTPS2 SLIRP GOLGA6D UBE2V1 ME1 TEKT2 SAR1B
FIGNL1 CEPT1 ERCC6L2 CENPF SUCLA2 PAPPA NEK7 KLF16 COX6C H2BC18 XAGE3 CNOT6L ZFP36L2 MRPS6 KEAP1 ENDOG CAST SCG5 KNTC1 NOX1 OR5A2 C2orf76 GLRX3 EDC4 COPS9
PSAT1 CAB39 MZT2A ZMYND8 HSD17B12 RBM12 PCNX3 RAD54L2 EPOP LRP1B PARN SLC5A3 MARCHF9 HSF1 OR2A14 TAFAZZIN C16orf86 RPUSD4 AKTIP HNRNPUL2 CEP55 ATP5MK MRPS31 PRPF39 PPM1N
IL12RB2 RSRC2 SLC38A2 SPAG5 USP18 UBR5 FAM174C H3C11 PAIP2 ZACN TSHB E2F3 ZRANB2 OR2T2 ZNF322 GOLGA6B SPI1 CITED2 JKAMP ARHGAP11A RELA OR5M11 ICE2 NDUFA6 LRRC1
YEATS2 METTL15 ZBTB7A H1-2 MAST1 KIF14 STAMBP ELOA FLT3 NUDT16L1 NISCH CYFIP1 PRCC STAT5A KDM5C MEIOC COG2 EEF1AKMT3 OR8K5 NAMPT OR4N2 MRPL17 KBTBD2 CTXN1 EP300
SYNPO2L RAB4A VPS45 GAL3ST4 LTF ODF1 COG6 FAM168A NCLN PIK3R4 TAS2R46
